Regulator (lncRNA or gene): LINC00346 (p53 regulated carcinoma associated Stat3 activating long intergenic non-protein coding transcript)
Species: Homo sapiens
Database: LncTarD

Positively regulated targets (2):
- STAT3 (signal transducer and activator of transcription 3): Non-small cell lung cancer, cell proliferation(+); PMID 29228425
- JAK2 (Janus kinase 2): Non-small cell lung cancer, cell proliferation(+); PMID 29228425
